Organism: Homo sapiens
Source: ChEA3 tissue library, circulatory
Content: genes co-expressed with the factor in samples of this tissue

Co-expressed genes (300):
CIAO2AP1 OR10J4 MEMO1P4 SFR1P2 GMCL1P2 DBX1 CTD-2542C24.3 TEX101 AC231657.1 ENSAP2 AP000949.1 RP11-115P21.1 RP11-316K19.3 RP1-102G20.4 RP11-632K21.7 XXBAC-B33L19.15 DCAF4L2 CTD-2015B23.2 MTATP6P19 TSEN15P2 RP11-27M5.1 KRT18P62 CTD-3018O17.6 PRAMENP AC009274.6
SIAE EEF1E1-BLOC1S5 MTCO1P42 FDPSP4 RP11-116K4.1 SP8 KCNIP1 AC019070.1 RP11-345I18.4 PTGER4P3 ENPP7P6 RP11-193I22.2 HINT3 RP11-15J10.9 UBE2D3P2 RP11-479F13.1 OGFOD1P1 OR1F2P RP11-472I20.6 HSPE1P27 RP11-497H16.8 EIF4A1P8 AC104651.3 RP11-767L7.1 CTC-398G3.6
RP11-328C8.2 KRT17P8 RP11-177N22.2 RP11-403P17.5 SSXP10 LLPHP2 RP11-211A18.2 AC005154.8 GCNT1P3 RP11-728K20.1 BNIP3P42 SDCBPP2 AGRP RP11-548K23.11 ADCY8 REC114 ALG1L13P AC069368.3 USP17L7 COX7A2P1 GHRL KNOP1P2 H1-1 RP11-1275J23.3 KIF25
ARGFX AP004289.2 RP11-411B10.4 RP11-325E14.5 TPRKBP2 RP11-162A12.3 H3C12 RP11-532F6.2 RP5-1041C10.3 HS3ST4 TPMTP2 C8orf74 POU3F3 RPL23AP64 TRPM5 CRYBA1 H4C9 RAD51AP1P1 GAPDHP42 RP11-311P8.2 BNIP3P40 SKP1P1 H2AC8 RP11-100G15.12 C1GALT1P2
KLF7P1 RP11-167N24.3 BNIP3P25 RPGRIP1 RP11-57B24.1 CPNE4 CTD-2301A4.3 ALMS1P1 H1-3 CHRNB2 TAS2R3 GPR21 RP11-667M19.9 H4C6 ARGFXP1 CTD-2547E10.6 RP11-2J18.1 DBF4P1 RP11-552F3.12 H2AC15 HOXC12 SRMP2 SKOR2 RPL7AP10 ZFHX3
DDX18P5 PNPLA5 AC104057.1 SPDYE18 H2BC7 H1-4 CTD-2375G15.1 KDF1 RP1-169K13.3 H3C13 CTC-429P9.4 TMEM82 IKBKGP1 ZIC5 MTX1LP H1-5 FRG2C ABHD14A-ACY1 KLK7 AC090505.5 RP11-472B18.1 RP11-723O4.6 MKI67P1 RP11-582E3.4 H2AC21
RP11-697E2.6 RP11-397P13.7 AK3P3 RP11-792A8.3 ONECUT2 PTCH2 ZBTB32 RP11-192M23.1 H2AC4 H4C11 SMIM22 WFDC12 SERINC4 TEX22 RP11-561C5.4 TPTE2P5 SPAG17 MFRP UQCRBP1 H2AC11 RP11-460G11.2 RP11-578O24.2 RP11-618P17.4 H3C8 H4C16
RP11-566K11.2 CATSPER3 KB-1205A7.1 GAPDHP55 H2AC16 RP11-101E5.7 H1-2 RP11-355O1.7 RP11-93O17.2 PMS2P9 CYP4A22 PLA2G10 ABCC6P1 FEZF2 H2BC3 RP11-313P13.4 H4C5 HERC2P10 PNMA6B AC027682.1 AF111168.1 H2BC8 MCTP1 EFR3B PHLPP1
MEIOB NKAIN1 FREM3 ACP4 CAPN14 NLRP3P1 RP11-454L9.2 CTD-2192J16.24 PLA2G12AP1 RSU1P2 TTLL13 MRM1 RP4-814D15.1 H2AC17 H2BC17 H3C2 CRHR2 H2AC6 H2AC12 LDHAP2 PPP1R36 ACTN3 RP11-1074O12.1 TMEM121B RP11-82O19.2
RP11-506H20.2 H2AC18 RPA4 ABCC11 CTB-52I2.4 C2CD4D TSPAN7 DRC7 ITPRID1 APELA H2AC7 H3C3 H3C11 COMMD1 RP11-152F13.13 PHB1P9 AP000662.9 H4C4 ANXA9 GNL3L RPL7P52 H2BC15 NSFP1 ABHD17AP1 POU3F2
ATP5PD SMG1P2 TTC41P TRPS1 AC003002.6 H2BC18 ABC13-48559800H2.1 RP11-43D4.2 RP4-682C21.2 CCDC134 H3C15 H3C14 ELOCP19 H2BC5 RP11-298I3.5 MTRNR2L6 PPEF2 FSTL4 AC010970.2 H3C6 RP1-130H16.18 H2BC9 AC009060.2 FAM86B2 NOX5
PEDS1-UBE2V1 R3HDM2P1 RPL23P2 TCF20 SHISA6 NOP9 CLDN20 SPATA24 H2AC13 L3MBTL2 HRH4 H2AC19 LIG3 H2BC11 CKLF-CMTM1 HNRNPA1P59 DMBT1L1 ZNF98 DDX19A H4C13 CD79B AC112229.1 RP1-95L4.4 RBM19 WDR74

Transcription factor: FOXB2 (forkhead box B2)
